GO term: cellular bud scar
Species: Candida albicans SC5314
Database: Gene Ontology annotations
Description: Crater-like ring of chitinous scar tissue located on the surface of the mother cell. It is formed after the newly emerged daughter cell separates thereby marking the site of cytokinesis and septation. The number of bud scars that accumulate on the surface of a cell is a useful determinant of replicative age.
Identifier: GO:0005621
Parent terms: is a cellular anatomical structure; part of fungal-type cell wall
Aspect: cellular component
Evidence codes: IBA biological aspect of ancestor; IDA direct assay

Genes annotated directly (2):
- PHR1 (Phr1p): located in, IDA PMID:21601645
- RAX2 (Rax2p): is active in, IBA
